microRNA set: GO0043116 negative regulation of vascular permeability
Species: Homo sapiens
Database: miEAA, miRWalk GO mature

microRNAs (23):
hsa-miR-421, hsa-miR-26b-5p, hsa-miR-155-5p, hsa-miR-130b-3p, hsa-miR-221-3p, hsa-miR-16-5p, hsa-miR-328-3p, hsa-miR-26a-5p, hsa-miR-125b-5p, hsa-miR-340-5p, hsa-miR-590-3p, hsa-miR-330-3p, hsa-miR-22-3p, hsa-miR-19b-3p, hsa-miR-31-5p, hsa-miR-335-5p, hsa-miR-181b-5p, hsa-miR-192-5p, hsa-miR-296-3p, hsa-miR-124-3p, hsa-miR-128-3p, hsa-miR-18a-5p, hsa-miR-32-5p
